atrial septum development
Gallus gallus, Gene Ontology annotations

The progression of the atrial septum over time, from its initial formation to the mature structure.

Identifier: GO:0003283
Parent terms: is a cardiac septum development; part of cardiac atrium development
Child terms with annotated genes: septum primum development (4); septum secundum development (2); atrial septum morphogenesis (10)
Aspect: biological process
Evidence codes: IEA electronic annotation

Genes annotated directly: involved in, IEA (4):
- ANK2 (ankyrin 2)
- GJA5 (gap junction protein alpha 5)
- NPHP3 (nephrocystin 3)
- WNT11 (Wnt family member 11)

Further genes annotated to more specific terms (10):
A0A8V0XY91, ATVR1, BMPR2, GATA4, ISL1, NKX2-5, NOTCH2, TBX20, TGFB2, ZFPM1
